Organism: Mus musculus
Source: Enrichr library TRANSFAC and JASPAR PWMs
Set type: genes with a predicted binding motif of a transcription factor near the promoter
Resource: http://jaspar.genereg.net/html/DOWNLOAD/

Genes (1661):
Marchf1, Marchf11, Septin11, Selenof, 1700001O22Rik, 1700008O03Rik, 1700018A14Rik, 1700024G13Rik, 1700029H14Rik, 1700056E22Rik, 1700066M21Rik, 2410002F23Rik, 4831426I19RIK, 4930447C04Rik, 4933427D14Rik, Septin6, 9830107B12RIK, AA986860, AB124611, Abca15, Abcb6, Abcc8, Abcg2, Abhd14a, Abhd14b,
Acaa2, Acap1, Acat3, Ccr10, Ackr2, Ackr5, Acp4, Acp6, Acsf2, Acta1, Acy1, Acy3, Adam11, Adamts12, Adamts14, Adamts4, Adap1, Adcy6, Adcy7, Adgra1, Adgrf3, Adgrg1, Adgrg3, Adgrg5, Adra2b,
Adrb3, Aebp2, Agap2, Agbl1, Agbl4, Ager, Agpat1, Agrn, Agtrap, Ahcy, Ahcyl1, AI428936, AI593442, AI837181, AI846148, AI848100, Aifm2, Aipl1, Ajap1, Ak1, Ak3, Ak8, Akap17b, Akap5, Akip1,
Aldh1a2, Aldh3b1, Aldoa, Alg11, Alkbh5, Alkbh6, Alox8, Aloxe3, Alpl, Als2cl, Amer3, Amz1, Amz2, Anapc2, Ang2, Ang4, Ank3, Ankrd33b, Ankrd34a, Ankrd60, Anks1b, Ano1, Ano2, Antxrl, Anxa4,
Apc, Aph1a, Apoa1, Apoa5, Apobec2, Apobr, Apoc2, Apoc3, Apod, Apol8, Aqp2, Aqp3, Aqp6, Aqp8, Arap1, Areg, Arf1, Arf3, Arfip2, Por, Arhgap1, Arhgap18, Arhgap22, Arhgap27, Arhgap45, Arhgap8,
Arhgef1, Arhgef15, Arhgef38, Arhgef39, Arpc1b, Arsb, Arsg, Dok1, Artn, Arvcf, Asb10, Asb6, Asb8, Ascc1, Asic3, Aspdh, Aspg, Asphd1, Asrgl1, Ass1, Astn1, Atg10, Atg9a, Atl2, Atn1,
Atoh7, Atp12a, Atp13a2, Atp1a2, Atp1a3, Atp2a1, Atp2a3, Atp2b2, Atp4a, Atp5me, Atp5pf, Atp6v0d1, Atp6v0e2, Atp8b3, Atpaf1, Atpsckmt, Atxn10, Atxn3, Auh, Aup1, Avil, Avp, B3gnt7, B4galnt3, Bacc1,
Banp, BC005764, BC022687, BC037034, BC048355, BC049715, BC051665, BC066135, BC100451, Bcam, Bcan, Bcap31, Bccip, Bcl2l11, Bcl6b, Bcl9l, Bex3, Bhmt, Bicdl1, Bicdl2, Bik, Birc7, Bmerb1, Bmp4, Bnipl,
Bpifb6, Brd2, Brsk1, Bsdc1, Btg1c, Btk, BY080835, C1qtnf4, C1qtnf6, C2, C4a, C78339, C80913, C8a, Ca4, Ca7, Cacfd1, Hpca, Cacna1b, Cacna1h, Cacnb1, Cacnb3, Cacng5, Calcb, Caln1,
Camk2a, Capg, Capn1, Capn2, Card9, Caskin2, Cat, Cbx5, Cbx6, Cbx7, Cc2d1b, Ccdc106, Ccdc112, Ccdc15, Ccdc154, Ccdc159, Ccdc190, Ccdc8, Ccdc9, Ccl22, Ccn4, Ccne2, Ccnyl1, Ccr6, Ccr7,
Cd300c, Cd300lb, Cd4, Cd44, Cd5, Cd80, Cd81, Cd83, Cd8a, Cdc42bpb, Cdc42ep1, Cdc42ep4, Cdca3, Cdh23, Cdh24, Cdh26, Cdhr2, Cdhr4, Cdhr5, Cdipt, Cdk14, Cdk4, Cdk5rap2, Cdk8, Cdkl1,
Cds1, Cdx1, Ceacam15, Ceacam20, Cemip, Cenpe, Cenpw, Cep68, Cer1, Cers6, Cfap126, Cfap221, Cfb, Chchd4, Chrac1, Chrdl2, Chrm4, Chrnb4, Cibar2, Cimap1a, Cimap1c, Cimap1d, Cimap3, Cimip2b, Cimip3,
Cipc, Cited2, CK137956, Ckm, Ckmt1, Clcf1, Cldn10, Cldn11, Cldn19, Cldn22, Cldn4, Clec4g, Clmb, Cln3, Cln6, Clstn3, Clvs2, Cmas, Cmip, Cmtm5, Cnfn, Cnga2, Cnn1, Cnot12, Cnot3,
Cnpy1, Cntnap1, Cog1, Col11a2, Col14a1, Col18a1, Col1a1, Col5a1, Col7a1, Comt, Cox4i2, Cox6b2, Cox8b, Coxfa4l2, Cpa1, Cpeb2, Cpn2, Cpne6, Cpne7, Cpne9, Cpq, Cpsf2, Cpt1a, Cpt1b, Cptp,
Crabp2, Creg2, Crhr2, Crispld2, Crlf1, Crlf3, Crocc, Crtac1, Crtam, Crygf, Csdc2, Csf2ra, Csf3, Csgalnact2, Csnk2b, Cspg4, Csta1, Ctdnep1, Ctdp1, Ctf2, Ctsll3, Ctu2, Cuedc2, Cul2, Cul7,
Cul9, Cuta, Cuzd1, Cx3cl1, Cx3cr1, Cxcl2, Cxcl5, Cxxc4, Cyb561d2, Cyb5r2, Cyp21a1, Cyp26b1, Cyp2b19, Cyp2j9, Cyp2w1, Cyp4b1, Cyp4f15, Cytl1, Dab2ip, Dagla, Dbh, Dbi, Dbn1, Dclk1, Dctn1,
Dctn2, Ddb1, Ddias, Ddr1, Def8, Defb33, Defb36, Defb42, Degs2, Dele1, Derl3, Des, Det1, Dhh, Dio1, Dip2b, Dleu7, Dlg4, Dlgap3, Dlx1, Dmgdh, Dmkn, Dmpk, Dna2, Dnah8,
Dnaja3, Dnajb2, Dnajb5, Dnajc14, Dnajc16, Dnajc22, Dnlz, Dnmt3b, Dock1, Dock6, Dok3, Dok5, Dop1b, Gpt, Dpf1, Dpm2, Dpp6, Dpp9, Drc10, Drc5, Duox1, Duoxa1, Dusp2, Dusp22, Dusp23,
Dusp29, Dusp8, Dusp9, Duxf4, Dvl2, Dynlt3, Dzip1l, E2f8, Eaf1, Ebi3, Ecel1, Ech1, Ecscr, Eddm13, Ednrb, Eef1akmt2, Efcab10, Efhc1, Efhd1, Efhd2, Efna2, Egfl6, Egfl7, Egfl8, Ehd3,
Eif3k, Emg1, Eno3, Enpp5, Entrep3, Epb41l1, Epb41l3, Epha2, Epha4, Epha8, Ephx4, Eprs1, Epo, Eras, Erbb2, Erc1, Erfe, Erh, Erich4, Erlin2, Ermard, Ern2, Esrra, Ess2, Erf,
Etfb, Etl4, Etnppl, Etv2, Eva1a, Evx1, Exoc6, F2r, F2rl3, F7, Fabp1, Fads6, Fam13c, Fam162b, Fam171a1, Fam174b, Fam180a, Fam181a, Fam187a, Fam229a, Fam241b, Fam43a, Fam81a, Farp1, Fastkd3,
Fblim1, Fbrsl1, Fbxl16, Fbxo2, Fbxo44, Fbxo5, Fbxw5, Fbxw8, Fcgbpl1, Fcgr2b, Fcrlb, Fer, Fgf1, Fgf23, Fgf4, Fgf6, Fgfr1, Fgr, Fhl1, Fis1, Flcn, Flt3, Flt3l, Fmn2, Fnbp1l,
Fndc5, Folr1, Fosb, Foxe3, Foxf1, Foxh1, Foxl1, Foxn1, Foxp4, Foxr2, Foxred2, Fras1, Frmpd1, Frmpd4, Fscn3, Ftcd, Fundc1, Fut7, Fxyd1, Fxyd2, Fxyd3, Fxyd5, Fxyd7, Fzd3, Gabarap,
Gabrg3, Gal3st1, Galnt10, Galnt15, Gas7, Gask1a, Gata6, Gcnt2, Gde1, Gdf15, Gdf6, Gdpd2, Gfi1b, Gfra2, Gfra3, Gfy, Gh, Gja10, Gja3, Gjb5, Glb1l3, Glipr1l2, Glis3, Gm1123, Gm11544,
Gm12034, Gm13889, Gm14137, Gm5087, Gm5142, Gm5878, Gm6034, Gm7073, Gm7616, Gm8369, Gmeb2, Gmfg, Gnao1, Gnb3, Gnb4, Gng2, Gng3, Gngt2, Gosr1, Gpihbp1, Gpr137, Gpr137b, Gpr153, Gpr157, Gpr161,
Gpr39, Gpr68, Gprc5c, Gprin2, Gpsm1, Gpsm3, Gramd1a, Grap2, Grhpr, Gria1, Gria3, Grifin, Grik5, Grin2a, Grin2c, Grip1, Grip2, Grm2, Grm7, Grm8, Grn, Gstm5, Gstp2, Gstt3, Gtf2f1,
Gtf3c3, Gtse1, Gxylt2, Gzmm, H1f0, H2-D1, H2-K1, H2-Q1, H2-Q10, H2-Q4, H2-Q6, H2-Q7, H2-Q8, H2-Q9, Haao, Habp2, Hacl2, Hapln3, Has3, Hcrtr1, Hdac7, Hddc3, Helz, Herc4, Hes5,
Hhatl, Hhipl1, Hif3a, Hmg20b, Hmga1, Hmgcs2, Hmgn2, Hmox1, Hmx2, Hmx3, Homer3, Hormad1, Hoxa13, Hoxa6, Hoxb13, Hoxb4, Hoxc12, Hoxc6, Hoxd11, Hoxd3, Hp1bp3, Hs3st2, Hs6st1, Hsd11b2, Hsd17b11,
Hsd17b14, Hsdl1, Hsp90aa1, Hsp90ab1, Hspa12b, Hspb7, Htatip2, Htr1d, Htr3a, Htra1, Htra2, Idi1, Ifi30, Ifitm2, Ifngr2, Ifnl3, Igdcc4, Igf2, Igll1, Il10rb, Il11, Il13, Il15ra, Il16, Il17re,
Il1r2, Il21r, Il2rb, Il4i1, Impa2, Impdh1, Inmt, Ins1, Ins2, Insr, Insyn1, Ints12, Ip6k2, Iqcc, Iqcf5, Irag1, Irf2, Irgm2, Isyna1, Itga11, Itga4, Itga5, Itgae, Itpripl1, Jade2,
Jph4, Junb, Kars1, Kazn, Kcna6, Kcnc2, Kcnc3, Kcnd1, Kcne3, Kcnh5, Elk1, Kcnip1, Kcnip3, Kcnj1, Kcnj16, Kcnj6, Kcnk12, Kcnk18, Kcnn1, Kcnq5, Kcnt1, Kctd1, Kdm2b, Khdrbs1, Kif21b,
Kif26a, Kif7, Kiss1r, Klf12, Klf16, Klf7, Klhdc10, Klhdc3, Klhdc7b, Klhdc8a, Prss57, Klk11, Klk15, Klk6, Klk8, Klk9, Kncn, Kndc1, Kplce, Kremen2, Krt17, Krt8, Krt86, Krtcap2, Krtcap3,
Ky, L1cam, Lag3, Lair1, Lasp1, Lats2, Lce1a2, Lcn10, Lcn2, Ldb3, Lenep, Lgi4, Lhx9, Lif, Lim2, Limk2, Lingo3, Lmx1a, Lmx1b, Lnx1, LOC100039753, LOC100041550, LOC100502921, Lonp2, Loxl3,
Lpin3, Lrch2, Sap25, Lrg1, Lrmda, Lrp2, Lrp4, Lrrc18, Lrrc45, Lrrc73, Lrrc8c, Lrrc8e, Lrrfip1, Lrrn2, Lrrn4cl, Lsm7, Lta4h, Ltap1, Ltb4r2, Ltbp2, Ltbp4, Ltc4s, Lxn, Ly6e, Ly6m,
Ly75, Lypd2, Lypd9, Lyrm1, Lysmd1, Mab21l1, Magea10, Magea9, Magi1, Mamdc2, Maml2, Man2a1, Man2c1, Map1a, Map1b, Map4k1, Mapk12, Mapk8ip1, Mapre2, Marco, Mark4, Masp2, Mast3, Matn1, Matn2,
Matn4, Lpcat4, Mcf2l, Mcoln2, Mdfi, Mdh2, Mecom, Med16, Mef2d, Meis2, Melk, Metrn, Mettl21a, Mettl24, Mettl5, Mex3d, Mfn1, Mfng, Mfsd1, Mfsd2a, Mgat3, Mgat5b, Micall1, Misp, Mknk2,
Mlkl, MLL2, Mlx, Mmab, Mmd2, Mmp15, Mmp2, Mmrn2, Mndal, Mnmip1, Mob3a, Mgat1, Morc4, Morn3, Mpi, Mppe1, Mrgprg, Mrgprx2, Mrm1, Mro, Mroh4, Mrpl14, Mrpl53, Mrps34, Mms19,
Msc, Msi1, Msl1, Mst1r, Mta3, Mtarc1, Mtf1, Mtmr11, Mtor, Mtx1, Muc20, Muc5b, Mup7, Mup8, Mvb12b, Mxra8, Mybpc2, Mybphl, Myh11, Myh6, Myl10, Myl2, Mylip, Mylk2, Mymk,
Mymx, Myo1a, Myo1e, Myo1c, Myo1g, Myo5b, Myo7a, Myocd, Myom2, Myom3, Myt1, Nalf1, Napb, Nat8, Ncald, Ncan, Nccrp1, Ncf4, Ncs1, Ndrg1, Ndrg2, Ndst1, Ndufb11b, Ndufs2, Necab3, Nectin1,
Nectin3, Nectin4, Nefh, Nek6, Nek8, Neu2, Neurl1b, Neurl2, Nf1, Nfatc2, Nfatc4, Nfe2l1, Nfia, Nfib, Nfkbib, Nfkbie, Ngef, Nherf2, Nherf4, Nhlh1, Nhlrc4, Niban3, Nid2, Nifk, Nipa1,
Nkd1, Nlgn2, Nlrp12, Nlrp1a, Nmrk2, Nob1, Nod2, Myc, Nopchap1, Nos1, Nos2, Npas1, Npas2, Npcd, Npepl1, Npff, Npr2, Nprl2, Nr2e1, Nr2e3, Nr5a2, Nradd, Nrap, Nrbp2, Nrn1l,
Nsg1, Nsmaf, Nt5c3b, Ntn5, Ntrk3, Ntsr1, Nuak1, Nudt12, Nudt16, Nudt17, Nudt22, Nudt3, Nwd2, Nxph3, Nynrin, Oaf, Oas1b, Oas1c, Oas3, Obsl1, Ocm, Ocstamp, Odad1, Onecut3, Oosp3,
Opn4, Oprm1, Optc, Optn, Or10aa1, Or10ak13, Or10d5, Or10g3, Or10p21, Or10p22, Or11l3, Or13a25, Or1i2, Or5a3, Or6b13, Or8s10, Orai3, Osbpl5, Osgin1, Otog, Otop1, Otop2, Ovol1, P4ha3, Pacsin1,
Pak4, Pakap, Palmd, Papola, Pag1, Pard6a, Pars2, Parva, Parvg, Patl1, Pax3, Pax7, Pbx4, Pcdh12, Pcdh17, Pcdh18, Pcdhgb6, Pcdhgc5, Pcgf2, Pcolce, Pcsk9, Pcyox1, Pdc, Pdcd1, Pde11a,
Pde2a, Pde4dip, Pde8b, Pde9a, Pdgfra, Pdgfrl, Pdha2, Pdia2, Pdlim2, Pdlim4, Pdp1, Pdx1, Pdyn, Pecam1, Pef1, Pepd, Pex5, Pfkfb3, Pfkl, Pfn1, Pgm5, Pgrmc2, Phactr3, Phax, Phf10,
Phf21a, Phpt1, Pick1, Pigk, Pigz, Pih1d2, Pik3ip1, Pim1, Pipox, Pir, Pitpnm2, Pitx1, Pitx2, Pkdcc, Pklr, Pkmyt1, Pkn1, Pkp4, Pla1a, Pla2g2c, Pla2g2d, Pla2g4b, Pla2g5, Plac9, Plb1,
Plch2, Plcxd1, Plec, Plekhb1, Plk5, Plxnb2, Plxnb3, Pnlip, Pnma2, Pnmt, Pnp2, Pnpla1, Podnl1, Pofut4, Poglut1, Polr2c, Polr2l, Pomc, Popdc1, Pou5f1, Pou6f1, Ppfia1, Ppfibp1, Ppl, Ppp1cc,
Ppp1r11, Ppp1r14b, Ppp1r16a, Ppp1r18, Ppp1r1a, Ppp1r1b, Ppp1r3b, Ppp1r3d, Ppp1r9b, Ppp2r2c, Ppp4c, Ppy, Prag1, Pram1, Prcp, Prdm12, Prdx5, Prelp, Prima1, Prkaa2, Prkar1b, Prkcd, Prkd2, Prodh, Proser2,
Prph, Prr29, Prrg3, Prss22, Prss29, Prss32, Prss3b, Prss52, Prss54, Prtn3, Psma7, Psmb10, Psmb9, Psmd9, Psmg3, Ptger1, Ptgr1, Pth1r, Ptk7, Ptp4a2, Ptp4a3, Ptpn13, Ptpn5, Ptpn7, Ptprcap,
Ptpre, Ptprf, Ptprt, Purg, Tns1, Pycr1, Qrsl1, R3hdm4, Rab17, Rab21, Rab28, Rab37, Rab3a, Rab6b, Raet1b, Raet1c, Raet1e, Ralgds, Rangap1, Rapgefl1, Rara, Rarres2, Rasa3, Rasa4, Rasgrp4,
Rasl10b, Rassf5, Rassf8, Rbm15b, Rbm24, Rbm38, Rbms1, Rbp1, Rbpms2, Rcor1, Rdh11, Reep3, Rell1, Rem2, Retsat, Rffl, Rgl3, Rgp1, Rgs22, Rhbdl3, Rhog, Rhoj, Rhoq, Rhox9, Rin3,
Ring1, Rinl, Rnase1, Rnasek, Rnf144a, Rnf166, Rnf25, Ror1, Rp1l1, Rph3a, Rpl30, Rpl32, Rpl35, Rpl3l, Rpl6, Rpp25l, Rps10, Rps6kc1, Rps6kl1, Rragd, Rreb1, Rrm1, Rtl9, Rtn2, Rtn4rl2,
Runx3, Rusc1, Rxylt1, S100a3, S100a4, S100a5, S100a6, S100z, S1pr3, Saa3, Sack1e, Samd4, Samd5, Sash3, Sav1, Sds, Sbk3, Sbno2, Sbsn, Scara3, Scarf1, Scn10a, Scn1b, Scn3b, Scn4b,
Scnm1, Sct, Scube2, Scube3, Sdc3, Sel1l3, Selenop, Selenow, Sema3b, Sema4g, Sema5b, Sema6a, Sema6b, Sema6c, Senp3, Senp7, Sla, Serhl, Serp2, Serpina1a, Serpina1b, Serpina1c, Serpina1d, Serpina3b, Serpinb12,
Serpinb1c, Sertad4, Set, Sez6, Sez6l, Sez6l2, Sgca, Sgpl1, Sgsh, Sh2b2, Sh2d4b, Sh3bp1, Sh3tc1, Shank3, Shc1, Shd, Shisa5, Shisal1, Sik3, Sin3a, Sipa1l1, Sirt2, Skor1, Slamf8, Slc12a8,
Slc13a2, Slc17a7, Slc1a1, Slc22a16, Slc25a22, Slc25a37, Slc27a3, Slc29a1, Slc2a9, Slc30a1, Slc30a3, Slc38a8, Slc39a7, Slc3a1, Slc43a2, Slc48a1, Slc4a5, Slc52a2, Slc52a3, Slc60a2-ps1, Slc6a1, Slc6a3, Slco2a1, Slco2b1, Slco4a1,
Slu7, Slx9, Smad6, Smarcd1, Smco3, Smim1, Smpd3, Smyd5, Sncg, Snrpd3, Snrpf, Socs2, Socs3, Sorcs2, Sox10, Sp110, Sp140, Sp140l1, Sp140l2, Spaca4, Spata31e5, Speg, Spib, Spmap2, Spo11,
Spring1, Spsb4, Sptbn4, Srcin1, Srd5a2, Srgn, Srpx, Srr, Srrm3, Srrm4, Ssh3, St3gal1, St3gal3, St6galnac6, Stard3, Stat5a, Stat5b, Stat6, Stk36, Stmn4, Stra6, Stra8, Stub1, Stx1b, Stx2,
Sub1, Sucnr1, Sun2, Sv2a, Sv2b, Syne1, Synpo, Synpr, Syt3, T, Taar9, Tank, Tapbp, Tarm1, Tbata, Tbc1d21, Tbc1d7, Tbkbp1, Tbl1x, Tbx10, Tbx19, Tbx2, Tbx20, Tcf15, Tcirg1,
Tcl1b5, Tcp10c, Tcp11, Tead4, Tekt5, Tektip1, Tex19.1, Tex29, Tex44, Tgfb1, Tgif1, Thoc6, Thra, Thy1, Ticam1, Tifab, Timmdc1, Timp2, Tkfc, Tlcd1, Tlcd3b, Tlnrd1, Tlr1, Tlr9, Tlx2,
Tlx3, Tm6sf2, Tmbim6, Tmem114, Tmem126a, Tmem132a, Tmem150b, Tmem161a, Tmem163, Tmem164, Tmem171, Tmem174, Tmem176a, Tmem176b, Tmem184b, Tmem204, Tmem205, Tmem232, Tmem237, Tmem40, Tmem82, Tmem88, Tmem9, Tmprss6, Tmprss9,
Tmsb15a, Tnf, Tnfaip8l1, Tnfrsf13c, Tnfrsf1a, Tnfrsf8, Tnfrsf9, Tnfsf13, Tnfsf9, Tnik, Tnip1, Tnnc2, Tnni2, Tnp2, Tns2, Tomm20l, Tomm40, Top1mt, Tpbgl, Tpi1, Tpm1, Tpm2, Tpp1, Tppp, Tpsb2,
Trabd, Traf4, Treml4, Trhde, Trib1, Trim29, Trnp1, Trp73, Trpc2, Trpc5, Trpc6, Trpc7, Trpm3, Trpv1, Tsc22d1, Tspan17, Tspan32, Tspo2, Tspoap1, Tspyl1, Tssk3, Ttc24, Ttc7, Ttc9b, Ttll5,
Ttll6, Ttpal, Ttyh1, Tubb3, Tubb4a, Tulp2, Txnrd1, Txnrd2, Tymp, Tyw3, Ubap2l, Ube2e1, Ubl3, Uck1, Ufsp1, Ulk1, Unc13d, Unc5d, Uncx, Upf3b, Upk1a, Upk2, Uqcr11, Ush1g, Usp13,
Usp35, Usp40, Usp49, Usp5, Vasn, Vav1, Vax1, Vdac1, Vgf, Vgll3, Vmn2r56, Vps33a, Vsir, Vwa5a, Washc5, Wbp11, Wdr6, Wfdc1, Wfdc15b, Wfdc2, Wfdc21, Wfdc6a, Wfdc6b, Wfdc8, Whr1,
Wipf2, Wiz, Wnt6, Wnt8b, Wt1, Xkr5, Xylt1, Ybx1, Ybx3, Ywhab, Ywhaq, Zbtb14, Zbtb46, Zbtb9, Zdhhc19, Zdhhc2, Zdhhc22, Zfand2b, Zfp113, Zfp248, Zfp385a, Zfp385c, Zfp467, Zfp52, Zfp580,
Zfp790, Zfp873, Zfp984, Zfr2, Zmat5, Zmynd10, Znrf4, Zp3, Zpr1

Gene list: TFAP2A (mouse)
